# Tyrphostin AG 538

Organism: Homo sapiens
Source: DSigDB
Evidence: ChEMBL activity

Targets (22):
- HIF1A (hypoxia inducible factor 1 subunit alpha): Potency 7943.3 nM
- CBX1 (chromobox 1): Potency 501.2 nM
- MPHOSPH8 (M-phase phosphoprotein 8): Potency 2993.5 nM; Potency 1412.5 nM
- CYP3A4 (cytochrome P450 family 3 subfamily A member 4): AC50 15848.9 nM; Potency 15848.9 nM
- ALPL (alkaline phosphatase, biomineralization associated): IC50 9490.0 nM
- APEX1 (apurinic/apyrimidinic endodeoxyribonuclease 1): Potency 281.8 nM; Potency 199.5 nM
- BLM (BLM RecQ like helicase): Potency 8912.5 nM
- PIN1 (peptidylprolyl cis/trans isomerase, NIMA-interacting 1): Potency 1694.4 nM
- KDM4E (lysine demethylase 4E): Potency 2511.9 nM
- KDM4A (lysine demethylase 4A): Potency 707.9 nM
- HPGD (15-hydroxyprostaglandin dehydrogenase): Potency 7943.3 nM
- RECQL (RecQ like helicase): Potency 281.8 nM; Potency 1584.9 nM
- FEN1 (flap structure-specific endonuclease 1): Potency 751.9 nM
- ALPI (alkaline phosphatase, intestinal): IC50 2680.0 nM; IC50 4410.0 nM; EC50 6360.0 nM
- ALPG (alkaline phosphatase, germ cell): IC50 5590.0 nM; EC50 8030.0 nM
- ALOX15 (arachidonate 15-lipoxygenase): Potency 3981.1 nM
- USP2 (ubiquitin specific peptidase 2): Potency 1166.8 nM
- POLB (DNA polymerase beta): Potency 63.1 nM
- EHMT2 (euchromatic histone lysine methyltransferase 2): Potency 5011.9 nM; Potency 15848.9 nM; Potency 2238.7 nM
- BAZ2B (bromodomain adjacent to zinc finger domain 2B): Potency 2238.7 nM
- L3MBTL1 (L3MBTL histone methyl-lysine binding protein 1): Potency 501.2 nM
- HSD17B10 (hydroxysteroid 17-beta dehydrogenase 10): Potency 1584.9 nM
